Organism: Homo sapiens
Source: miEAA, miRTarBase mature

microRNAs (34):
hsa-miR-6747-3p hsa-miR-1976 hsa-miR-4755-3p hsa-miR-6513-3p hsa-miR-150-5p hsa-miR-6131 hsa-miR-7162-3p hsa-miR-1281 hsa-miR-588 hsa-miR-6778-3p hsa-miR-6829-3p hsa-miR-6791-3p hsa-miR-4701-5p hsa-miR-6727-3p hsa-miR-660-3p hsa-miR-6890-3p hsa-miR-8062 hsa-miR-5585-3p hsa-miR-4772-3p hsa-miR-4764-3p hsa-miR-4485-5p hsa-miR-302b-5p hsa-miR-186-3p hsa-miR-4324 hsa-miR-4722-3p
hsa-miR-4435 hsa-miR-3663-5p hsa-miR-3187-3p hsa-miR-302d-5p hsa-miR-548s hsa-miR-544b hsa-miR-1200 hsa-miR-4284 hsa-miR-4279

microRNA set: FAM153B
